Disease: Esophageal Varices
Species: Homo sapiens
Database: DisGeNET, all sources
UMLS: C0014867
Class: Disease or Syndrome

Score 0.3 or more (1):
SST

Score 0.1 to 0.3 (24):
ACVRL1 ATP7B CBS ENG F5 GBE1 GDF2 RBPJ JAK2 KRT8 KRT18 LIPA SMAD4 NOTCH1 PHKA2 PHKG2 PKHD1 ANKRD11 DLL4 SLC30A10 ARHGAP31 DOCK6 STN1 EOGT

Score below 0.1, mostly text-mined (31):
- ALB (albumin)
- FBL (fibrillarin rRNA 2'-O-methyltransferase)
- GPT (glutamic--pyruvic transaminase)
- AFP (alpha fetoprotein)
- BCHE (butyrylcholinesterase)
- ACE (angiotensin I converting enzyme)
- F2 (coagulation factor II, thrombin)
- HMOX1 (heme oxygenase 1)
- AFM (afamin)
- CA9 (carbonic anhydrase 9)
- GAS6 (growth arrest specific 6)
- IL18 (interleukin 18)
- KDR (kinase insert domain receptor)
- MST1R (macrophage stimulating 1 receptor)
- NOS3 (nitric oxide synthase 3)
- SERPINA1 (serpin family A member 1)
- STK10 (serine/threonine kinase 10)
- TGFB1 (transforming growth factor beta 1)
- VEGFA (vascular endothelial growth factor A)
- VWF (von Willebrand factor)
- CD163 (CD163 molecule)
- GTF2A1L (general transcription factor IIA subunit 1 like)
- STON1 (stonin 1)
- PLA2G15 (phospholipase A2 group XV)
- SLC17A5 (solute carrier family 17 member 5)
- NAAA (N-acylethanolamine acid amidase)
- ACSS2 (acyl-CoA synthetase short chain family member 2)
- PDF (peptide deformylase, mitochondrial)
- ACCS (1-aminocyclopropane-1-carboxylate synthase homolog (inactive))
- IFNL3 (interferon lambda 3)
- STON1-GTF2A1L (STON1-GTF2A1L readthrough)
